Disease: autosomal recessive intellectual developmental disorder 59
Species: Xenopus laevis
Database: Alliance of Genome Resources disease annotations
Description: An autosomal recessive intellectual developmental disorder that has material basis in homozygous mutation in the IMPA1 gene on chromosome 8q21.
Identifier: DOID:0081221
Synonyms: IMPA1-RELATED CONDITION; INTELLECTUAL DISABILITY, AUTOSOMAL RECESSIVE 59; mental retardation, autosomal recessive 59; MRT59
Parent terms: is a autosomal recessive intellectual developmental disorder
Evidence codes: IEA electronic annotation

Associated genes (2):
- impa1.L (inositol(myo)-1(or 4)-monophosphatase 1 L homeolog): implicated via orthology, IEA based on IMPA1 (Hsa)
- impa1.S (inositol(myo)-1(or 4)-monophosphatase 1 S homeolog): implicated via orthology, IEA based on IMPA1 (Hsa)
